# sulfatide binding

Organism: Gallus gallus
Source: Gene Ontology annotations
Aspect: molecular function
Evidence codes: IEA electronic annotation

Binding to sulfatide, also known as 3-O-sulfogalactosylceramide, SM4, or sulfated galactocerebroside. Sulfatide is a class of sulfoglycolipid, which are glycolipids that contain a sulfate group.

Genes annotated directly (3):
- PPT1 (palmitoyl-protein thioesterase 1): enables, IEA
- TPP1 (tripeptidyl peptidase 1): enables, IEA
- CLN6 (ceroid-lipofuscinosis, neuronal 6, late infantile, variant): enables, IEA

Identifier: GO:0120146
Synonyms: 3-O-sulfogalactosylceramide binding; SM4 binding; sulfated galactocerebroside binding
Parent terms: is a glycolipid binding
